gastroduodenal
Homo sapiens, Harmonizome dataset GeneRIF Biological Term Annotations

Set type: biological term
Association: gene-biological term associations from literature-supported statements describing functions of genes
Measurement: association by literature curation

Genes (12):
ALK, CPB2, TP53, IL10, NOD2, EDN1, F2, DEFA1B, CXCL8, VEGFA, MPO, IL6
